# PMC2824633-1476-4598-9-24.nxml--Cyclin D3 Down Regulated Genes

Organism: Homo sapiens
Source: Enrichr library Rummagene signatures
Set type: gene sets mined from supplementary tables of open-access papers
Resource: https://rummagene.com/

Labelled down (44):
- FBXO27 (F-box protein 27)
- SIKE1 (suppressor of IKBKE 1)
- NXPE3 (neurexophilin and PC-esterase domain family member 3)
- USP24 (ubiquitin specific peptidase 24)
- PRMT2 (protein arginine methyltransferase 2)
- PGM2 (phosphoglucomutase 2)
- HOXB8 (homeobox B8)
- ARL6IP6 (ARF like GTPase 6 interacting protein 6)
- PAK3 (p21 (RAC1) activated kinase 3)
- UBE2Q1 (ubiquitin conjugating enzyme E2 Q1)
- E2F7 (E2F transcription factor 7)
- CPOX (coproporphyrinogen oxidase)
- USP45 (ubiquitin specific peptidase 45)
- BORCS7 (BLOC-1 related complex subunit 7)
- PXK (PX domain containing serine/threonine kinase like)
- RBM6 (RNA binding motif protein 6)
- FRAT2 (FRAT regulator of Wnt signaling pathway 2)
- PAQR3 (progestin and adipoQ receptor family member 3)
- CHPT1 (choline phosphotransferase 1)
- UHMK1 (U2AF homology motif kinase 1)
- LIN28B (lin-28 RNA binding posttranscriptional regulator B)
- WDR17 (WD repeat domain 17)
- ATG12 (autophagy related 12)
- EIF1AX (eukaryotic translation initiation factor 1A X-linked)
- PDGFA (platelet derived growth factor subunit A)
- HIPK3 (homeodomain interacting protein kinase 3)
- DLD (dihydrolipoamide dehydrogenase)
- PRPF40A (pre-mRNA processing factor 40A)
- DENND6A (DENN domain containing 6A)
- EML4 (EMAP like 4)
- ATP11C (ATPase phospholipid transporting 11C (ATP11C blood group))
- AGFG1 (ArfGAP with FG repeats 1)
- TMEM97 (transmembrane protein 97)
- CMTM4 (CKLF like MARVEL transmembrane domain containing 4)
- FDFT1 (farnesyl-diphosphate farnesyltransferase 1)
- PDZD8 (PDZ domain containing 8)
- MLLT11 (MLLT11 transcription factor 7 cofactor)
- ETNK1 (ethanolamine kinase 1)
- LRRC58 (leucine rich repeat containing 58)
- GPR137B (G protein-coupled receptor 137B)
- GALNT7 (polypeptide N-acetylgalactosaminyltransferase 7)
- LGALS8 (galectin 8)
- EIF1AY (eukaryotic translation initiation factor 1A Y-linked)
- CNOT6 (CCR4-NOT transcription complex subunit 6)

Study: PMC2824633
